propionate transmembrane transporter activity
Homo sapiens, Gene Ontology annotations

Enables the transfer of propionate from one side of a membrane to the other. Propionate (or propanoate) is the organic acid CH3-CH2-COOH.

Identifier: GO:0015552
Parent terms: is a short-chain fatty acid transmembrane transporter activity
Aspect: molecular function
Evidence codes: IEA electronic annotation

Genes annotated directly (1):
- SLC5A8 (solute carrier family 5 member 8): enables, IEA
